Set: positive regulation of mitochondrial calcium ion concentration
Species: Homo sapiens
Database: Harmonizome dataset GO Biological Process Annotations
Description: Any process that increases the concentration of calcium ions in mitochondria. (Gene Ontology, GO_0051561)
Link: http://amigo.geneontology.org/amigo/term/GO:0051561
Set type: biological process
Association: gene-biological process associations from curated gene annotations
Measurement: association by literature curation

Genes (9):
ATP2A1 BCAP31 FIS1 MCU MCUR1 MICU1 MICU2 RAP1GDS1 TGM2
